Organism: Homo sapiens
Source: Harmonizome
Sets of proteins targeted by drugs by data aggregation

## COMPOUND 8A [PMID: 23713581]
Genes: PTPRM, PTPN22

## COMPOUND 43 [PMID: 34781683]
Genes: CARM1, HCAR2

## DIBROMOTYROSINE
Genes: POLB, GMNN, EHMT2

## NEUROMEDIN U-25
Genes: NMUR1, NMUR2

## [125I]STA
Genes: GUCY2C

## COMPOUND 14 [PMID: 23634668]
Genes: METAP1

## COMPOUND 17 [PMID: 29741897]
Genes: NR3C1

## COMPOUND 4 [PMID: 21105727]
Genes: GRM3, GRM2

## COMPOUND 26 [PMID: 16190743]
Genes: S1PR3, S1PR5, S1PR4, S1PR1

## SERDEXMETHYLPHENIDATE
Genes: SLC6A3, SLC6A2

## DEPUDECIN
Genes: HDAC1

## DEXTROAMPHETAMINE ADIPATE
Genes: SLC18A2, SLC6A3, SLC6A2

## PEGAPTANIB OCTASODIUM
Genes: VEGFA

## ANTIHEMOPHILIC FACTOR (RECOMBINANT) PEGYLATED-EXEI
Genes: F8

## COMPOUND 1K [PMID: 35912476]
Genes: MAP2K7

## SEOCALCITOL
Genes: VDR

## PENICILLIN V
Genes: HLA-B

## 4-(N-PROPYL)AMINO-3-NITROBENZOIC ACID
Genes: HCAR3

## LUBIPROSTONE
Genes: CLCN2

## FK 224
Genes: TACR3, TACR1

## SLV-334
Genes: ECE1, MME

## N′,2-DIPHENYLQUINOLINE-4-CARBOHYDRAZIDE
Genes: TACR3

## COMPOUND 70 [PMID: 26161824]
Genes: CNR1

## ROPINIROLE HYDROCHLORIDE
Genes: DRD4, DRD3, DRD2, KCNH2

## COMPOUND 6G [PMID: 30633509]
Genes: EGFR

## DEFEROXAMINE MESYLATE
Genes: KDM4E, GMNN, NFE2L2

## ALTROPANE I-123
Genes: SLC6A3

## EXAMPLE 13 [WO2009109743]
Genes: FAAH

## TT-232
Genes: PKM

## ONO-9780307
Genes: LPAR1


Collection: DGIdb Drug Targets 2026
